Organism: Rattus norvegicus
Source: Rat Genome Database disease ontology annotations
Evidence codes: ISO sequence orthology

Genes annotated directly (1):
- Pdss2 (decaprenyl diphosphate synthase subunit 2): ISO from OMIM; ISO from ClinVar PMID:17186472

Disease: primary coenzyme Q10 deficiency 3
A primary coenzyme Q10 deficiency that has material basis in an autosomal recessive mutation of the PDSS2 gene on chromosome 6q21.
Identifier: DOID:0070240
Synonyms: COQ10D3; PDSS2-related condition
Parent terms: is a coenzyme Q10 deficiency disease
